Organism: Macaca mulatta
Source: Gene Ontology annotations
Aspect: molecular function
Evidence codes: IBA biological aspect of ancestor; IEA electronic annotation; ISS sequence or structural similarity

Genes annotated directly (1):
- PPP1R10: enables, IEA; ISS

Genes annotated directly: enables, IEA (21):
- STX12 (syntaxin 12)
- PPP1R16B
- PTPA
- PPP4R3A
- PPP1R14C
- PPP2R1A
- PPP2R2A
- PPP2R5C
- CDCA2 (cell division cycle associated 2)
- PPP1R14B
- PPP2R5E
- PPP1R16A
- PPP2R5A
- PPP2R5B
- CSNK2A1 (casein kinase 2 alpha 1)
- PPP1R3B
- PPP2R5D
- F6PNW7
- CNEP1R1
- LOC697876
- PPP4R3B

Genes annotated directly: enables, IEA; IBA (6):
ANKRD28, PPP2R2B, PPP2R2C, PPP2R2D, PPP4R2, PPP6R3

Genes annotated directly: enables, IBA; IEA (6):
IGBP1 PPP6R2 PPP1R15A A0A5F8AIH6 PPP1R15B PPP6R1

Genes annotated directly: enables, IBA (9):
A0A5F7ZI07, A0A5F8AEL1, H9H5J9, LOC114669841, PPP1R11, PPP1R7, PPP2R3A, PPP4R4, WBP11

Further genes annotated to more specific terms (46):
- RCAN3 (RCAN family member 3)
- PABIR2 (PABIR family member 2)
- PPP1R12C
- VCAN (versican)
- PABIR3 (PABIR family member 3)
- PPP1R1A
- AMBRA1
- PPME1
- RCAN1
- PTN (pleiotrophin)
- CRY2
- TIPRL
- PPP1R2C (PPP1R2C family member C)
- LGALS3 (galectin 3)
- CALM3 (calmodulin 3)
- RCAN2
- B3GAT3 (beta-1,3-glucuronyltransferase 3)
- LMTK2 (lemur tyrosine kinase 2)
- PPP1R14D
- MYOZ1 (myozenin 1)
- CD33 (CD33 molecule)
- GNA12 (G protein subunit alpha 12)
- PPP1R2
- PPP1R1B
- PPP1R14A
- BOD1 (biorientation of chromosomes in cell division 1)
- A0A5F7ZSY3
- TRIR (telomerase RNA component interacting RNase)
- VRK3 (VRK serine/threonine kinase 3)
- PPP1R17
- IGFBP3 (insulin like growth factor binding protein 3)
- ARPP19 (cAMP regulated phosphoprotein 19)
- TPRN (taperin)
- HSP90B1 (heat shock protein 90 beta family member 1)
- HSP90AB1 (heat shock protein 90 alpha family class B member 1)
- PPP1R1C
- YWHAB (tyrosine 3-monooxygenase/tryptophan 5-monooxygenase activation protein beta)
- CIP2A (cellular inhibitor of PP2A)
- PPP1R26
- PPP1R12B
- CALM1 (calmodulin 1)
- PPP1R12A
- PRR3 (proline rich 3)
- CALM2 (calmodulin 2)
- MGAT5 (alpha-1,6-mannosylglycoprotein 6-beta-N-acetylglucosaminyltransferase)
- PHACTR4

GO term: protein phosphatase regulator activity
Binds to and modulates the activity of a protein phosphatase.
Identifier: GO:0019888
Parent terms: is a phosphatase regulator activity
Child terms with annotated genes: protein phosphatase inhibitor activity (33); calcium-dependent protein serine/threonine phosphatase regulator activity (3); myosin phosphatase regulator activity (4); protein phosphatase activator activity (23)
